mmu-miR-652-3p
Mus musculus, DIANA-TarBase v9

Targets supported by HITS-CLIP (527):
A1cf, Abca1, Abcc3, Abcd3, Abcf3, Abhd17b, Abhd17c, Acadvl, Aco1, Aco2, Acsf2, Acsl1, Actg1, Actn1, Acvr2a, Adgrl2, Adipor2, Aff4, Afg3l2, Ago2, Ahcy, Ahdc1, Ahsg, Aifm1, Aifm2,
Ak2, Akap6, Akr1a1, Akr1c14, Aldh6a1, Aldh7a1, Amacr, Ammecr1l, Angptl2, Ankfy1, Ankrd11, Ankrd46, Ankrd52, Anpep, Anxa5, Ap1b1, Ap5b1, Apba3, Apbb2, Apoa1, Apoc3, App, Appbp2, Aqp9, Arf6,
Arhgap10, Arhgap35, Arid1a, Arid2, Arrb1, Asah2, Asb15, Asb7, Aspdh, Atg2b, Atosb, Atp13a3, Atp1b1, Atp1b3, Atp5po, Atp6v0d1, Atxn2l, Aup1, Bach1, Bag6, Bambi, Baz1b, Bbx, Bcl2l1, Bdh1,
Bgn, Bhlhe40, Bicd2, Birc6, Blmh, Bltp1, Bmp1, Bmp2k, Brap, Brwd1, C8a, Cacul1, Capns1, Cast, Cbfa2t2, Ccny, Cct5, Cd81, Cers2, Cfap418, Cgnl1, Chd4, Clasp1, Cldn12, Cltc,
Cluh, Clvs1, Cmas, Cmpk2, Cmtm6, Cnbp, Cnot12, Cnot6, Cobl, Comt, Copa, Copb2, Copg2, Cops2, Cops6, Coq8a, Cps1, Cpsf4l, Cpt1a, Cpt2, Crebbp, Crk, Crnkl1, Cryab, Ctbp1,
Cul1, Cwc22, Cxcl10, Cyfip1, Cyp1a2, Cyp2d9, Cyp3a11, Cyp51, Cyrib, Cyth4, Dab2, Dap, Dbi, Ddb1, Ddi2, Ddx6, Decr2, Dgat2, Dgcr2, Dhps, Dhx30, Dhx36, Dhx9, Diaph1, Dip2c,
Dlc1, Dld, Dnajc16, Dnajc21, Dock4, Dock6, Dst, Dync1h1, Dync1li2, E2f3, Ech1, Echs1, Ecpas, Eef2, Eefsec, Efr3a, Egr1, Ehd1, Ehhadh, Eif3a, Eif4ebp2, Elp1, Eme2, Eml4, Eng,
Entr1, Epb41, Eprs1, Ergic3, Erp44, Esrp2, Etv6, F5, Fam13b, Fbxo11, Fbxo30, Fcho2, Fen1, Fkbp5, Flii, Fmo5, Fosl2, Frmd4b, Fubp1, Fuca2, Fus, Fzd5, Galk1, Galnt1, Garre1,
Gbf1, Gda, Gdi2, Gldc, Glg1, Gls2, Gm20425, Grb7, Gsk3a, Gsk3b, Gsr, Gstm5, Gstt3, H3f3b, Hacd2, Hadh, Hagh, Hectd1, Hgd, Hipk2, Hpgd, Hsd17b12, Hspa9, Hsph1, Huwe1,
Hykk, Igf2r, Ing3, Ints4, Ints6, Ip6k1, Ipo5, Iqgap1, Iqsec1, Irf1, Irf5, Itgav, Itgb7, Jade2, Jpt1, Kdm1a, Keap1, Khdrbs1, Khsrp, Kidins220, Kif16b, Kif1b, Kif21a, Kif21b, Kif2a,
Klc4, Kmt2d, Kpna4, L2hgdh, Lamtor4, Laptm4a, Larp4b, Lcp1, Ldhd, Letm1, Lman2, Lmnb1, Lpgat1, Lpin2, Lrba, Lrp1, Lsr, Macf1, Maml1, Map7, Mapk1, Mapk1ip1, Mars1, Mbnl1, Mbtps2,
Mcrip2, Med1, Mga, Midn, Mlec, Mpeg1, Mrpl39, Mrps30, Msh6, Msn, Mtarc1, Mvp, Mydgf, Myo10, Myo1f, Naa60, Nbr1, Nckap1l, Ncoa1, Ncoa2, Ncoa3, Ncor1, Ndrg3, Ndufs2, Ndufv1,
Nectin2, Nelfa, Nfib, Nfx1, Niban2, Nln, Nmi, Nomo1, Nploc4, Npr2, Nr1d1, Nr2f2, Nr3c1, Nras, Nrbp1, Nt5dc3, Nucks1, Nudt7, Onecut2, Opa1, Oplah, P2ry4, P2ry6, P4hb, Pank2,
Pbk, Pbrm1, Pcdh1, Pck1, Pcx, Pdk2, Pea15a, Pex6, Pfn1, Pgd, Pgm1, Pgm5, Phc2, Phtf2, Pi4k2a, Pink1, Plagl2, Plau, Plcxd2, Plec, Plekha3, Plk3, Plpp3, Plxna1, Polr1a,
Polr1b, Polr1c, Polr2b, Ppa1, Ppp1ca, Ppp1r12a, Ppp1r3g, Ppp2ca, Ppwd1, Prdm5, Prelp, Prep, Prkaa2, Prkd3, Prodh2, Prpf8, Psen1, Psmd1, Ptdss1, Pum1, Pxn, Pygl, Pyroxd2, Qki, Rab3ip,
Rab43, Rabgap1l, Rala, Ralgapa2, Ranbp1, Rap1gds1, Rap2a, Rb1cc1, Rbm15, Rbm26, Rbm47, Rbms1, Rcan1, Rexo1, Rgs2, Riok3, Rnf139, Rnf167, Rnf181, Rnf44, Rnpepl1, Rora, Rrn3, Rtn4r, Rusc2,
Rxra, S1pr2, Sacm1l, Sc5d, Sdc3, Sec23b, Sel1l3, Senp5, Sephs2, Septin7, Sertad2, Setd1a, Setd5, Setd7, Sh3bgrl2, Shld2, Shoc2, Sidt2, Sigmar1, Sik3, Slc10a1, Slc11a1, Slc23a2, Slc25a12, Slc25a15,
Slc25a51, Slc29a1, Slc35f5, Slc35f6, Slc38a4, Slc39a14, Slc41a2, Slc4a3, Slc6a6, Slk, Smcr8, Smox, Smurf2, Snd1, Snrpd2, Snx1, Socs7, Son, Spart, Specc1, Sppl3, Spred1, Spty2d1, Srebf1, Srrm1,
Srrm2, Ssr4, Ssrp1, St3gal5, Stard9, Stat3, Sucla2, Supt6, Svil, Syk, Synrg, Tbc1d16, Tbck, Tead1, Tfg, Tinagl1, Tkt, Tln1, Tm9sf4, Tmem245, Tmem50a, Tnpo3, Tns2, Topors, Tpp1,
Tram1, Trib1, Trim12c, Trim56, Tsc22d3, Ttc39c, Ttc4, Ttn, Ttpal, Tubb5, Txnip, Txnrd1, Ubald1, Ubash3b, Ubl7, Ubqln1, Ubr4, Ubr5, Uhmk1, Upb1, Uqcrfs1, Usf3, Usp1, Usp10, Usp13,
Usp19, Usp28, Usp3, Usp4, Usp8, Usp9x, Vcpip1, Vegfa, Vps29, Vtn, Vwa5a, Wnk1, Wwp1, Ywhag, Zbtb39, Zbtb7b, Zdhhc9, Zeb1, Zfand5, Zfp281, Zfp318, Zfp367, Zfp622, Zfp638, Zmiz1,
Znfx1, Zscan29

Targets supported by HITS-CLIP, qCLASH (3):
- Eif3c (eukaryotic translation initiation factor 3, subunit C)
- Smu1 (smu-1 suppressor of mec-8 and unc-52 homolog (C. elegans))
- Tnrc6a (trinucleotide repeat containing 6a)

Targets supported by qCLASH (14):
Vezt Lrch3 Thop1 Tmem38b H3c6 Ap1m1 Adat2 Chchd2 Chchd2l2 Hcfc1 Sesn2 Itpr3 Rpl18 Slc50a1
